# Manganese

Organism: Homo sapiens
Source: Harmonizome dataset CTD Gene-Chemical Interactions
Set type: chemical
Association: gene-chemical associations by manual literature curation
Measurement: association by literature curation

A manganese group element atom that has formula Mn. (Chemical Entities of Biological Interest Ontology, CHEBI_18291)

Genes (123):
- ABCB1 (ATP binding cassette subfamily B member 1)
- ABCC6 (ATP binding cassette subfamily C member 6)
- ACO1 (aconitase 1)
- ACO2 (aconitase 2)
- AKT1 (AKT serine/threonine kinase 1)
- AQP4 (aquaporin 4)
- ARG1 (arginase 1)
- ATF1 (activating transcription factor 1)
- ATP13A2 (ATPase cation transporting 13A2)
- ATP7A (ATPase copper transporting alpha)
- ATP7B (ATPase copper transporting beta)
- BNIP3 (BCL2 interacting protein 3)
- CASP3 (caspase 3)
- CASP7 (caspase 7)
- CASP9 (caspase 9)
- CAT (catalase)
- CAV1 (caveolin 1)
- CAV3 (caveolin 3)
- CREB1 (cAMP responsive element binding protein 1)
- CRH (corticotropin releasing hormone)
- CXCL8 (C-X-C motif chemokine ligand 8)
- CYCS (cytochrome c, somatic)
- CYP2D6 (cytochrome P450 family 2 subfamily D member 6 (gene/pseudogene))
- CYP7A1 (cytochrome P450 family 7 subfamily A member 1)
- DDAH1 (dimethylarginine dimethylaminohydrolase 1)
- DDIT3 (DNA damage inducible transcript 3)
- DUSP1 (dual specificity phosphatase 1)
- EIF2A (eukaryotic translation initiation factor 2A)
- EPO (erythropoietin)
- F2 (coagulation factor II, thrombin)
- FOS (Fos proto-oncogene, AP-1 transcription factor subunit)
- FTH1 (ferritin heavy chain 1)
- GFAP (glial fibrillary acidic protein)
- GLUD1 (glutamate dehydrogenase 1)
- GLUL (glutamate-ammonia ligase)
- GPER1 (G protein-coupled estrogen receptor 1)
- GRIN1 (glutamate ionotropic receptor NMDA type subunit 1)
- GRIN2A (glutamate ionotropic receptor NMDA type subunit 2A)
- GRIN2B (glutamate ionotropic receptor NMDA type subunit 2B)
- GSR (glutathione-disulfide reductase)
- HFE (homeostatic iron regulator)
- HIF1A (hypoxia inducible factor 1 subunit alpha)
- HMGCR (3-hydroxy-3-methylglutaryl-CoA reductase)
- HSPA5 (heat shock protein family A (Hsp70) member 5)
- HSPA8 (heat shock protein family A (Hsp70) member 8)
- HTR1A (5-hydroxytryptamine receptor 1A)
- HTT (huntingtin)
- IDH3A (isocitrate dehydrogenase (NAD(+)) 3 catalytic subunit alpha)
- IDH3G (isocitrate dehydrogenase (NAD(+)) 3 non-catalytic subunit gamma)
- IFNG (interferon gamma)
- IL2 (interleukin 2)
- IL6 (interleukin 6)
- INS (insulin)
- INSR (insulin receptor)
- IREB2 (iron responsive element binding protein 2)
- IRS4 (insulin receptor substrate 4)
- ITGB1 (integrin subunit beta 1)
- ITIH1 (inter-alpha-trypsin inhibitor heavy chain 1)
- ITIH2 (inter-alpha-trypsin inhibitor heavy chain 2)
- JUN (Jun proto-oncogene, AP-1 transcription factor subunit)
- KCNJ11 (potassium inwardly rectifying channel subfamily J member 11)
- LEP (leptin)
- MAP2K4 (mitogen-activated protein kinase kinase 4)
- MAP3K14 (mitogen-activated protein kinase kinase kinase 14)
- MAPK1 (mitogen-activated protein kinase 1)
- MAPK14 (mitogen-activated protein kinase 14)
- MAPK3 (mitogen-activated protein kinase 3)
- MAPK8 (mitogen-activated protein kinase 8)
- MAPK9 (mitogen-activated protein kinase 9)
- MMP14 (matrix metallopeptidase 14)
- MMP2 (matrix metallopeptidase 2)
- MTOR (mechanistic target of rapamycin kinase)
- NDRG1 (N-myc downstream regulated 1)
- NFE2L2 (NFE2 like bZIP transcription factor 2)
- NFKBIA (NFKB inhibitor alpha)
- NMT1 (N-myristoyltransferase 1)
- NOS2 (nitric oxide synthase 2)
- NOS3 (nitric oxide synthase 3)
- NQO1 (NAD(P)H quinone dehydrogenase 1)
- NTRK1 (neurotrophic receptor tyrosine kinase 1)
- NUDT9 (nudix hydrolase 9)
- OPRD1 (opioid receptor delta 1)
- OPRK1 (opioid receptor kappa 1)
- OPRM1 (opioid receptor mu 1)
- PARK7 (Parkinsonism associated deglycase)
- PPARG (peroxisome proliferator activated receptor gamma)
- PPP1R1B (protein phosphatase 1 regulatory inhibitor subunit 1B)
- PRKCA (protein kinase C alpha)
- PRKCD (protein kinase C delta)
- PRKN (parkin RBR E3 ubiquitin protein ligase)
- PRL (prolactin)
- PRLR (prolactin receptor)
- PRNP (prion protein (Kanno blood group))
- PTGS2 (prostaglandin-endoperoxide synthase 2)
- RELA (RELA proto-oncogene, NF-kB subunit)
- RPE65 (retinoid isomerohydrolase RPE65)
- SAA1 (serum amyloid A1)
- SLC11A2 (solute carrier family 11 member 2)
- SLC1A2 (solute carrier family 1 member 2)
- SLC1A3 (solute carrier family 1 member 3)
- SLC1A5 (solute carrier family 1 member 5)
- SLC38A3 (solute carrier family 38 member 3)
- SLC39A14 (solute carrier family 39 member 14)
- SLC39A8 (solute carrier family 39 member 8)
- SLC6A3 (solute carrier family 6 member 3)
- SNCA (synuclein alpha)
- SOD1 (superoxide dismutase 1)
- SOD2 (superoxide dismutase 2)
- SP1 (Sp1 transcription factor)
- SRC (SRC proto-oncogene, non-receptor tyrosine kinase)
- SULT1A3 (sulfotransferase family 1A member 3)
- SYN1 (synapsin I)
- TAB1 (TGF-beta activated kinase 1 (MAP3K7) binding protein 1)
- TF (transferrin)
- TFRC (transferrin receptor)
- TH (tyrosine hydroxylase)
- TNF (tumor necrosis factor)
- TNFAIP6 (TNF alpha induced protein 6)
- TRPC6 (transient receptor potential cation channel subfamily C member 6)
- TRPM7 (transient receptor potential cation channel subfamily M member 7)
- UCHL1 (ubiquitin C-terminal hydrolase L1)
- UCN (urocortin)
- VDAC1 (voltage dependent anion channel 1)

Link: http://ctdbase.org/detail.go?type=chem&acc=D008345
